Organism: Homo sapiens
Source: Enrichr library Rare Diseases GeneRIF ARCHS4 Predictions
Set type: genes associated with a disease
Resource: https://www.ncbi.nlm.nih.gov/gene/about-generif

Genes (200):
FBN1, TAGLN, GREM1, PTK7, ZCCHC24, MXRA8, ARHGAP35, PIEZO1, CCN2, COL6A1, PLXNB2, SLC39A7, PDLIM7, SEC61A1, LMO7, MYL9, TMEM184B, COL5A1, ARHGEF17, CCN1, ABL1, CDC42BPB, LAMC1, TRAM2, LTBP1,
ANKRD52, MYOF, IL6ST, PLOD1, COL4A2, EXT2, CDC42EP1, HEG1, NFATC4, ACTN1, CYTH3, GAS6, ADAMTS2, BCL9L, TRIO, FSTL1, COL6A2, DKK3, SPARC, ATN1, KANK2, SMAD3, P3H3, SDF4, LOXL1,
CAV1, LAMB1, TWIST2, COL18A1, ECE1, LTBP2, FBLN5, SLC4A2, EPAS1, SYDE1, RAB11FIP5, VASN, LAMA4, CLMP, AFAP1, IRS1, ITGB5, TEAD1, ZNF469, SNX33, CKAP4, CAVIN1, CDH11, ADGRA2, TIMP2,
LRRC59, LOXL2, ATP2B4, ZC3H7B, CALD1, CRIM1, MRGPRF, COL5A2, LASP1, COL12A1, MEGF8, ACTN4, FRMD6, MYH9, PCDHGB5, NOMO1, NID2, EVC, COL16A1, SKI, CTIF, SSC5D, SLC12A4, CAPN2, CRTAP,
NTN4, MRC2, IGFBP6, PLXNA1, COL6A3, GANAB, SHC1, PXDN, OSMR, JCAD, VCL, MYLK, CLIC4, MARVELD1, SERPINH1, PALM2AKAP2, LRP1, CEMIP, APP, MAP4, KIRREL1, FKBP9, LOX, CALU, COL1A2,
CNOT12, SH3BP4, MYO1C, RECK, STC2, WDR1, ADAMTS7, MPRIP, RRAS, KDM5C, CCDC80, SMTN, AKT1, RCN3, NID1, SH3PXD2A, NCOR2, CHPF, FLNA, HDLBP, SCARF2, NT5E, THBS1, CD248, PCOLCE,
NEK7, LAMB2, NDST1, BMP1, TPM4, POFUT2, ADAM9, ATP8B2, GNG12, GALNT2, PRRX2, RHBDF1, PARVA, CREB3L1, EXT1, PDGFRB, ITGB1, MMP2, TUBB6, EHD2, FBLN2, BCAR1, CD151, NFE2L1, DDR2,
NIBAN2, INPPL1, PRRC2A, MFGE8, RRBP1, MMP14, SURF4, COPZ2, PRRX1, FN1, CHPF2, TLN1, ADAM33, VEGFC, MICAL2, LMNA, EFEMP2, CCND1, WNT5B, TAOK2, FKBP10, SELENON, GPC1, IGFBP4, EMILIN1

Gene list: Hip subluxation
